# Methoxy-6-harmalan

Organism: Homo sapiens
Source: Probes & Drugs

Targets (14):
- ALOX15 (arachidonate 15-lipoxygenase): biochemical pActivity 5.2
- AMPC: biochemical pActivity 5.45
- CASP1 (caspase 1): biochemical pActivity 4.8
- CYP1A2 (cytochrome P450 family 1 subfamily A member 2): biochemical pActivity 5.8
- CYP2D6 (cytochrome P450 family 2 subfamily D member 6 (gene/pseudogene)): biochemical pActivity 6.2
- CYP3A4 (cytochrome P450 family 3 subfamily A member 4): biochemical pActivity 5.3
- HTR2A (5-hydroxytryptamine receptor 2A): biochemical pActivity 5.25; cellular pActivity 5.38
- HTR2C (5-hydroxytryptamine receptor 2C): biochemical pActivity 6.03; cellular pActivity 6.04
- HTR6 (5-hydroxytryptamine receptor 6): biochemical pActivity 5.72
- HTR7 (5-hydroxytryptamine receptor 7): biochemical pActivity 5.53; cellular pActivity 5.52
- KDM4E (lysine demethylase 4E): biochemical pActivity 4.9
- KMT2A (lysine methyltransferase 2A): biochemical pActivity 4.95
- MEN1 (menin 1): biochemical pActivity 4.95
- RECQL (RecQ like helicase): biochemical pActivity 5.0
